Linum perenne: curated Gene Ontology annotations
Source: UniProt-GOA
Evidence codes: IDA direct assay

(+)-lariciresinol biosynthetic process (biological process, GO:1902132)
- PLR_Lp1 (Bifunctional pinoresinol-lariciresinol reductase): involved in, IDA PMID:17257599

(+)-pinoresinol catabolic process (biological process, GO:1902125)
- PLR_Lp1: involved in, IDA PMID:17257599

(+)-secoisolariciresinol biosynthetic process (biological process, GO:1902135)
- PLR_Lp1: involved in, IDA PMID:17257599

(-)-lariciresinol catabolic process (biological process, GO:1902128)
- PLR_Lp1: involved in, IDA PMID:17257599

lignan biosynthetic process (biological process, GO:0009807)
- PLR_Lp1: involved in, IDA PMID:17257599

lariciresinol reductase activity (molecular function, GO:0010284)
- PLR_Lp1: enables, IDA PMID:17257599

pinoresinol reductase activity (molecular function, GO:0010283)
- PLR_Lp1: enables, IDA PMID:17257599
